Organism: Gallus gallus
Source: Gene Ontology annotations
Aspect: biological process
Evidence codes: IEA electronic annotation

Genes annotated directly (1):
- AADAC (arylacetamide deacetylase): involved in, IEA

Further genes annotated to more specific terms (92):
A0A8V0XPS2, ABCB1LA, ABCB6, ADAL, ADK, AIFM2, AKR1A1, AKR7A2, ALDH1A1, ALDH2, APOA4, AQP8, ATP7B, CAT, CCS, CLIC2, CP, CYGB, CYP1A2, DUOX1, EPX, ESD, FABP1, GBE, GPX1,
GPX2, GPX3, GPX4, GPX7, GPX8, GSR, GSTA3, GSTK1, GSTO2, HAGH, HAGHL, HEPH, LANCL1, LOC107050492, LPO, LTC4S, MB, MGST1, MGST2, MGST3, MT3, MT4, MTARC1, NOS3, NQO1,
NXN, OSCP1, PARK7, PCMTD2, PDDC1, PGP, PNKD, PRDX1, PRDX3, PRDX4, PRDX6, PRXL2A, PTGS1, PTGS2, PXDN, RAB40B, RAB7L1, RALBP1, RDH11, SELENOT, SESN1, SESN2, SLC11A1, SLC22A18, SLC29A4,
SLC30A1, SLC30A10, SLC39A8, SLC47A1, SLC47A2, SOD1, SOD2, SOD3, SRXN1, SUCLG1, TP53INP1, TPO, TST, TXNRD1, TXNRD2, TXNRD3, UBIAD1

GO term: detoxification
Any process that reduces or removes the toxicity of a toxic substance. These may include transport of the toxic substance away from sensitive areas and to compartments or complexes whose purpose is sequestration of the toxic substance.
Identifier: GO:0098754
Parent terms: is a biological_process; part of response to toxic substance
Child terms with annotated genes: toxin catabolic process (1); detoxification of nitrogen compound (3); detoxification of inorganic compound (10); cellular detoxification (81); xenobiotic detoxification by transmembrane export across the plasma membrane (6)
